Gene list: aortic
Species: Homo sapiens
Database: Harmonizome dataset GeneRIF Biological Term Annotations
Set type: biological term
Association: gene-biological term associations from literature-supported statements describing functions of genes
Measurement: association by literature curation

Genes (409):
ARB2A, IL23A, CCN2, TGFB2, SPEG, CNR1, CXCR4, CASR, NPR2, RTN4, DPP4, NFATC1, CST3, JAK2, CTSS, PTK2B, BSG, MYH11, IRF1, CSF1, CCL22, MUC16, ICOS, ITGB1, GJA5,
TIMP1, CD68, MTHFR, MAPK14, PIK3CA, HMGB1, SPP1, MAPK1, PRKCD, ADIPOR2, FHL1, CRYAB, CD4, SELP, SOST, AVP, ADM2, UTS2R, GNAI1, DSTN, FBN1, S1PR3, LPL, IL1RN, PPARG,
TNC, PPARGC1A, PLAT, MGP, CD40, MMP13, MIR516A2, HEY2, HMOX1, PDGFRB, NOG, CARD8, SMAD4, FABP4, CALCA, GDF15, SORT1, AKR1B1, MBL2, CAPN2, CAV1, HAS2, APOB, IGFBP1, AGTR1,
LCN2, ICAM1, CXCR3, BMP2, SERPINA1, CXCL10, SELE, ENG, CXCL9, LGALS3, MTRR, NOTCH1, HOXA4, ALOX5AP, SLC34A2, NTM, NOS3, FBLN7, CCND1, ARG2, MIR29A, MMP1, PF4, TNFAIP6, LRP1,
P2RY2, LDLR, MMP14, REN, CYP2J2, F5, FBLN1, ADRB1, AOC3, DAB2IP, KCNH2, LTBP4, TNXB, CX3CR1, APOA1, THBS2, MSTN, CYBA, HIF1A, FABP5, CA1, SP1, UTS2, IL1B, SQSTM1,
CXCR6, DKK1, APLN, MIR516A1, TIMP3, HP, PLA2G5, STAT1, AXIN1, IGES, IGFBP3, HSPB1, TNF, BGN, PON1, SOD3, VEGFA, ADAM15, PROC, SUCLG1, MASP2, PTGER4, AHSG, TXN, CIITA,
PLTP, S1PR1, MMP9, NPPC, CMA1, EDN1, IL6, MIR195, PRKG1, BAK1, PMPCB, ANGPT2, MMP3, RAC1, ACE2, KL, CDKN2A, CDKN2B-AS1, ACTA2, PDIA2, CD59, XYLT1, MIR1260A, MFAP5, F13A1,
CD36, AMPD1, GHRL, F2, CXCL8, PLA2G10, CLU, FGF23, SCAF1, GLA, AAA1, RELA, CX3CL1, APOA5, SRC, IL2RA, ELAVL1, TNFSF11, PDGFB, LRP5, NFKBIA, FLNA, PRF1, GAS6, OLR1,
MIR30B, HLA-B, PIM1, S100A12, CTF1, NFE2L2, CCL5, MMP12, ESR2, FGF2, USF1, ALOX5, CCL26, TGFBR2, TNFSF12, TGM2, EDNRA, THBD, FOXO1, ADIPOQ, SERPINE1, PPARD, CFL1, STAT3, SFTPB,
IL17A, PARP1, INHBA, EGR1, ENPP1, TNFRSF11B, PLAUR, APLNR, PRKCB, RB1, ETS1, SLC2A10, NOX5, B2M, TIMP2, MFGE8, ADIPOR1, TPSAB1, TNFSF10, ABCC6, RGCC, PTGES, MT1F, MIR221, IFNG,
KLK1, IL33R, GPR68, CDK4, DHCR7, TLR2, SERPINA5, MAPK7, C8B, NRP1, SSH1, C6, ADAMTS13, CSF2, CTH, NOX4, TLR4, ELN, CDK6, S1PR2, NOTCH3, NR3C2, FN1, NFKB1, NEWENTRY,
IL18, TBXA2R, ATP6AP2, IL1A, MMP2, CCL13, IL33, GATA5, VKORC1, HPSE, SHC1, C9, MICA, JUN, PTH, PAK1, AGER, MIR21, ADAM8, PECAM1, AGT, ACE, THBS1, CTSL, IL6R,
PMPCA, SFN, AGTR2, SP7, CCR2, HMGA2, IGF1, HLA-DQA1, MIF, EFNB1, NCF1, KLF15, HGF, TGFB1, NLRP3, APOM, PEPD, LIMK1, SLC20A1, IL10, MAS1, DCN, C1QA, P4HA1, ADORA2A,
SMAD3, CNR2, AKT1, CXCL12, EFEMP2, CRK, VCAM1, CDKN1A, MAP3K5, MPO, TGFBR1, KLF4, GZMB, LOX, AKT2, TLR9, IKBKB, CD14, PTGS2, APOE, LPA, SMAD2, ANGPTL2, RHOA, NQO1,
RUNX2, IL18BP, TNNT2, CASP3, TP73, MMP8, LEP, TRPV4, ELANE, FLT1, ADRA1B, C3, PRDX1, IGKC, RETN, CYP26B1, LUM, COL3A1, VCAN, RIPK2, C5, ANXA2, WIF1, RIPK1, FBLN5,
MYLK, JARID2, NPPB, CDH13, CDKN2B, ITGA5, PLA2G7, FCGR1A, MIR155, SIRT1, CD44, RIPK3, S100A9, DLX5, PLA2G2A, CRP, CCR5, FCGR2B, CYBB, PTH1R, CXCL11, MYH7, PPIA, BCL2, RIGI,
GGT1, VWF, MMP10, MAPK3, MAT2A, DUOX1, SELPLG, PIK3CG, C7
